# Narcolepsy

Organism: Homo sapiens
Source: Enrichr library DisGeNET
Set type: genes associated with a disease
Resource: https://www.disgenet.org

Genes (257):
CACNG2, ASMER1, TSBP1, MRPL24, EIF3G, HTR2A, PDE7B, FOLR1, FSTL5, CTSH, DLGAP1, LINC01182, HLA-DRB1, HLA-DRA, FREM2, BTNL2, CSMD3, KLF12, NRXN1, LRRC4C, TRH, TF, GAD2, FBXO15, SERPINB5,
TRIB2, DLGAP2, KALRN, CHKB-CPT1B, CLOCK, HLA-A, MICAL2, NKAIN2, CCDC68, TNFRSF1A, DPP10, LINC01031, HLA-DQA2, CPT1B, ZNF365, LRRN1, DENND3, LINC01500, HRH3, TRA, HDC, GRID1, NPFFR2, TNFSF4, SHC4,
TNF, LINC00163, ANO3, HINT3, CA10, NFRKB, ITCH, AGBL1, LRRC7, FAM171A1, BCR, TCERG1, NXPH1, FAM3D, HLA-DQB1, SWAP70, REM1, MTUS2, HLA-DPB1, ZYG11B, MAPT-AS1, TENM2, C8orf34, HLA-F-AS1, SERAC1,
GRM8, ZNF385D, ABCC9, SNX29, FHOD3, MCC, RBM45, TAP1, RYR2, SFRP1, CRP, LINC00691, HOXD-AS2, HSD3BP4, ALKBH8, DNAH8, HCRT, LINC01687, SALL4, ERI1, SDK1, CASC17, EPHB1, TAC1, ATF6,
GRM5, CHKB, TRAJ60, AKAP6, RAD50, GABRG3, HLA-DQA1, EDNRA, TRIM9, LAMC2, STIM1, PSMA5, NAA50, P2RX1, DAP3, GRIN2A, POLE, ANTXR2, PRCP, FRY, LINC02511, MDGA2, DPP6, PICSAR, GRM5-AS1,
FHIT, VAV1, EGFLAM, MIR130A, P2RY2, ASIC2, CEP112, NUP37, AGTR1, FGF10, MIR30C1, SOCS2, MX2, TNFRSF1B, TMEM131L, P2RX4, CYB5B, COLGALT1, RIT2, SUN5, GALNT14, GNAO1, MOG, LINC00687, IFNG,
SLC28A3, POLI, SLC18A2, PYROXD2, PIK3AP1, P2RY11, DDAH1, SERPING1, PDE4B, LEP, LINC03041, SHKBP1, CDK8, NKAIN3, BARX2, GLIS3, P2RY1, ACSS1, VDR, PDYN, DPYD, UNC5D, CCR1, HLA-DRB5, CSF2,
ABCG1, FXN, CCR3, LYRM4, COMT, JAKMIP2, HCG23, PPAN-P2RY11, JPH1, PENK, MIR30C2, ASTN1, RNGTT, NOX4, TOGARAM2, MAOA, P2RX5, HCRTR1, P2RX6, TJP1, MIR320A, ATG5, FRMPD2, LINC01619, HLA-F,
NDST3, VAV2, CDKAL1, ADAMTSL3, TBL1XR1, HLA-DQB2, NT5DC1, SRGAP2, ITGA3, CATSPER4, VAT1L, SKOR1, AK5, BLMH, ATXN3, NOTCH4, WDR48, P2RX3, TAP2, HDAC9, CILP, DCHS1, MAGI1, RBMS3, ATP2B2,
CTNND2, DNMT1, PTPRD, FOXP2, HCRTR2, GPC5, PIK3IP1, NFATC2, OXR1, CTNNA2, P2RX2, TMEM132B, DHODH, PHF20, TIAM1, NOL4, TANC2, P2RX7, CENPC, LINC00536, ELMO1, MRAS, RBFOX1, DCDC2C, TMEM108,
HS6ST3, DYNC2LI1, PALLD, SLC14A2, MAP3K7, TRAC, PPAN
